dopamine beta-monooxygenase activity
Mus musculus, Gene Ontology annotations

Catalysis of the reaction: L-ascorbate + dopamine + O2 = (R)-noradrenaline + dehydroascorbate + H2O.

Identifier: GO:0004500
Synonyms: dopamine b-hydroxylase activity
Parent terms: is a oxidoreductase activity, acting on paired donors, with incorporation or reduction of molecular oxygen, reduced ascorbate as one donor, and incorporation of one atom of oxygen
Aspect: molecular function
Evidence codes: EXP inferred from experiment; IBA biological aspect of ancestor; IEA electronic annotation; ISO sequence orthology; ISS sequence or structural similarity

Genes annotated directly (3):
- Dbh (dopamine beta hydroxylase): enables, EXP PMID:27148966; IEA; ISS; IBA; 1 more
- Moxd1 (monooxygenase, DBH-like 1): enables, IEA
- Moxd2 (monooxygenase, DBH-like 2): enables, IEA
